Gene list: desmosome
Species: Homo sapiens
Database: Harmonizome dataset COMPARTMENTS Text-mining Protein Localization Evidence Scores
Description: A cell-cell junction in which: on the cytoplasmic surface of each interacting plasma membrane is a dense plaque composed of a mixture of intracellular anchor proteins; a bundle of keratin intermediate filaments is attached to the surface of each plaque; transmembrane adhesion proteins of the cadherin family bind to the plaques and interact through their extracellular domains to hold the adjacent membranes together by a Ca2+-dependent mechanism. (Gene Ontology, GO_0030057)
Set type: cellular component
Association: protein-cellular component associations from automated text-mining of biomedical literature
Measurement: association by text-mining

Genes (224):
DSP, DSG1, DSG3, JUP, DSG2, DSC2, PKP2, DSC3, PKP1, DSC1, PKP3, CDH1, CDSN, DSG4, PERP, PPL, PKP4, TMEM43, IVL, TJP1, CDH2, GJA1, EVPL, CTNNB1, OCLN,
FLG, KLK5, LORICRIN, PNN, KAZN, VCL, CTNND1, ENO2, KRT18, KRT14, KLK7, COL17A1, KRT10, KRT1, FBXO7, ARVCF, CTNNA3, KRT13, LY6D, SPINK5, CLDN7, KRT7, CLDN1, CD79A, KRT3,
SYMPK, KRT8, PDSS1, AFP, SIPA1L3, KRT12, MBTPS2, KRT4, CTNND2, KRT5, FN1, ALPG, ALPP, ALPL, ANXA9, KRT20, TGFB3, F8, CLDN4, CD68, GFAP, AFDN, CDH5, CGN, KRT81,
SRRM1, CTNNA1, KLK14, KRTAP3-2, MARCHF7, SYP, CSRNP3, KRT73, KLK6, KRT16, KRT86, ATP2A2, PKD1, PCNA, KRT71, CD34, TF, COL7A1, PCDH20, INS, AHNAK, ACP3, TP53, PTGER4, PCDH9,
CRNN, CDH11, ANKK1, VSX1, THBD, EGFR, BSPRY, A2ML1, ATP2C1, HGF, NECTIN1, CALCA, CALB2, SRC, STRN, HAVCR2, JAM3, FTL, FTH1, CDX1, CDH20, OVOL1, AK7, GRHL1, HYAL3,
ALB, TG, CDH18, KRT9, TP63, LEF1, LLGL2, KRT19, DSPP, KANK2, EPN3, NECTIN2, ITGA6, CD44, TCHH, EIF4A1, MEOX1, CSH1, DES, UPK3A, PCDH12, CSTA, CDH10, CSH2, PCDH18,
KLK13, TJP2, CDHR1, CLEC2A, ADAM22, KRT80, GRHL2, GJB1, STARD7, KRT74, COL8A2, CLK3, PCDH7, FXR1, CD99, NECTIN3, PLG, EPCAM, CDX2, ITGB4, EDAR, SLC15A1, CLDN3, THY1, DNAH8,
CARD6, CHGA, LYZ, TMPO, POMC, S100A14, SHOC2, FOXN1, RICTOR, FUT4, DST, ABCG2, LGALS3, GRHL3, RNPS1, CLMP, FRY, MUC5B, HNF4A, MARVELD3, GJB2, ADAM17, KITLG, RND3, PCDH17,
GPD1L, ARHGAP12, PGR, TGM1, PCDH10, AMELX, SCN3A, HPN, PCDH1, ICOS, YOD1, RYR2, TEAD4, AMELY, KLF4, ICAM1, B3GAT1, LATS1, HOXD3, NIPAL4, SERPINB3, PTPRC, MARVELD2, JAML
